Phenotype: chemical compound accumulation: decreased (diglyceride)
Species: Saccharomyces cerevisiae S288C
Database: Saccharomyces Genome Database phenotype annotations
Parent terms: is a chemical compound accumulation: decreased

Genes whose perturbation gives this phenotype (5):
- DGK1 (diacylglycerol kinase): overexpression, classical genetics PMID:32058036
- LRO1 (phospholipid:diacylglycerol acyltransferase): overexpression, classical genetics, decreased incorporation of oleate into diacylglycerol PMID:10747858
- MEU1 (S-methyl-5-thioadenosine phosphorylase): null, classical genetics, decreased abundance of diacylglyceride PMID:37301365
- OLE1 (stearoyl-CoA 9-desaturase): conditional, classical genetics, decreased levels of DAG, particularly the di-unsaturated species PMID:41060802
- PLC1 (phosphatidylinositol phospholipase C): null, classical genetics, glucose stimulation of nutrient-starved cells PMID:9784626
